Organism: Homo sapiens
Source: miEAA, GO Annotations indirect mature

microRNAs (115):
hsa-miR-17-5p, hsa-miR-20b-5p, hsa-miR-331-3p, hsa-miR-302b-3p, hsa-miR-512-3p, hsa-miR-373-3p, hsa-miR-548aw, hsa-miR-3689c, hsa-miR-186-3p, hsa-miR-519d-3p, hsa-miR-372-3p, hsa-miR-6507-5p, hsa-miR-7157-5p, hsa-miR-3650, hsa-miR-6871-5p, hsa-miR-193b-3p, hsa-miR-6808-5p, hsa-miR-3136-3p, hsa-miR-6799-5p, hsa-miR-4722-5p, hsa-miR-4747-5p, hsa-miR-671-5p, hsa-miR-4267, hsa-miR-370-5p, hsa-miR-7977,
hsa-miR-518a-5p, hsa-miR-887-5p, hsa-miR-450a-1-3p, hsa-miR-149-3p, hsa-miR-5196-5p, hsa-miR-302e, hsa-miR-9-5p, hsa-miR-1233-5p, hsa-miR-150-5p, hsa-miR-197-3p, hsa-miR-20a-5p, hsa-miR-3122, hsa-miR-3689a-3p, hsa-miR-4257, hsa-miR-4329, hsa-miR-1193, hsa-miR-324-3p, hsa-miR-106a-5p, hsa-miR-1305, hsa-miR-5589-5p, hsa-miR-7155-3p, hsa-miR-149-5p, hsa-miR-4481, hsa-miR-4731-5p, hsa-miR-302a-3p,
hsa-miR-520h, hsa-miR-877-3p, hsa-miR-5008-5p, hsa-miR-106b-5p, hsa-miR-4649-3p, hsa-miR-484, hsa-miR-3689b-3p, hsa-miR-1294, hsa-miR-2467-3p, hsa-miR-6513-5p, hsa-miR-486-3p, hsa-miR-6779-5p, hsa-miR-6867-5p, hsa-miR-6743-5p, hsa-miR-6818-5p, hsa-miR-24-3p, hsa-miR-6785-5p, hsa-miR-4478, hsa-miR-520d-3p, hsa-miR-4768-3p, hsa-miR-520e-3p, hsa-miR-520b-3p, hsa-miR-302c-3p, hsa-miR-4316, hsa-miR-527,
hsa-miR-6883-5p, hsa-miR-124-3p, hsa-miR-6893-5p, hsa-miR-6778-5p, hsa-miR-4453, hsa-miR-92a-3p, hsa-miR-520a-3p, hsa-miR-93-5p, hsa-miR-490-3p, hsa-miR-30c-1-3p, hsa-let-7f-5p, hsa-miR-665, hsa-miR-338-3p, hsa-miR-30b-3p, hsa-miR-7106-5p, hsa-miR-4310, hsa-miR-4728-5p, hsa-miR-1296-5p, hsa-miR-6821-5p, hsa-miR-940, hsa-miR-4688, hsa-miR-4745-5p, hsa-miR-7160-5p, hsa-miR-526b-3p, hsa-miR-4284,
hsa-miR-520g-3p, hsa-miR-4524a-3p, hsa-miR-6814-5p, hsa-miR-1273h-5p, hsa-miR-6788-5p, hsa-miR-302d-3p, hsa-miR-1827, hsa-miR-3929, hsa-miR-8070, hsa-miR-4538, hsa-miR-520c-3p, hsa-miR-15b-3p, hsa-miR-6780a-5p, hsa-miR-30c-2-3p, hsa-miR-3913-5p

microRNA set: cortical granule exocytosis (GO:0060471)
